TMP catabolic process
Homo sapiens, Gene Ontology annotations

The chemical reactions and pathways resulting in the breakdown of TMP, ribosylthymine monophosphate.

Identifier: GO:0046045
Synonyms: TMP breakdown; TMP catabolism; TMP degradation
Parent terms: is a pyrimidine ribonucleoside monophosphate catabolic process; is a pyrimidine ribonucleotide catabolic process; is a TMP metabolic process
Aspect: biological process
Evidence codes: IDA direct assay; IEA electronic annotation; ISS sequence or structural similarity

Genes annotated directly (3):
- DPYD (dihydropyrimidine dehydrogenase): involved in, IDA PMID:8083224
- NT5C (5', 3'-nucleotidase, cytosolic): involved in, ISS; IEA
- NT5M (5',3'-nucleotidase, mitochondrial): involved in, IDA PMID:16004879
